Organism: Homo sapiens
Source: miEAA, GO Annotations indirect mature

microRNAs (840):
hsa-miR-658, hsa-miR-876-5p, hsa-miR-4473, hsa-miR-6128, hsa-miR-4485-5p, hsa-miR-588, hsa-miR-6501-3p, hsa-miR-4760-3p, hsa-miR-6720-5p, hsa-miR-3672, hsa-miR-500b-3p, hsa-miR-6881-3p, hsa-miR-7112-3p, hsa-miR-215-5p, hsa-miR-329-3p, hsa-miR-6747-3p, hsa-miR-548e-5p, hsa-miR-6830-5p, hsa-miR-362-3p, hsa-miR-3934-5p, hsa-miR-3913-5p, hsa-miR-3196, hsa-miR-30d-3p, hsa-miR-9500, hsa-miR-653-5p,
hsa-miR-4728-5p, hsa-miR-4668-3p, hsa-miR-3145-5p, hsa-miR-6512-3p, hsa-miR-6885-5p, hsa-miR-149-5p, hsa-miR-1208, hsa-miR-4713-5p, hsa-miR-1908-5p, hsa-miR-31-5p, hsa-miR-4533, hsa-miR-764, hsa-miR-615-5p, hsa-miR-4764-5p, hsa-miR-149-3p, hsa-miR-4307, hsa-miR-130a-3p, hsa-miR-20b-5p, hsa-miR-4426, hsa-miR-548am-5p, hsa-miR-4498, hsa-miR-3615, hsa-miR-4477a, hsa-miR-6837-3p, hsa-miR-554,
hsa-miR-579-3p, hsa-miR-5089-5p, hsa-miR-4753-3p, hsa-miR-335-3p, hsa-miR-8062, hsa-miR-4529-5p, hsa-miR-10b-5p, hsa-miR-3167, hsa-miR-541-5p, hsa-miR-6849-3p, hsa-miR-135b-5p, hsa-miR-299-5p, hsa-miR-3134, hsa-miR-6720-3p, hsa-miR-6817-3p, hsa-miR-143-5p, hsa-miR-199b-3p, hsa-miR-6781-5p, hsa-miR-3622b-3p, hsa-miR-6506-5p, hsa-miR-150-5p, hsa-miR-6836-3p, hsa-miR-199a-3p, hsa-miR-9-5p, hsa-miR-1294,
hsa-miR-505-5p, hsa-miR-4684-5p, hsa-miR-520h, hsa-miR-4665-5p, hsa-miR-15a-5p, hsa-miR-1281, hsa-miR-29a-3p, hsa-miR-93-5p, hsa-miR-369-3p, hsa-miR-3664-5p, hsa-miR-4435, hsa-miR-24-3p, hsa-miR-6762-3p, hsa-miR-548s, hsa-miR-6852-5p, hsa-miR-1915-3p, hsa-miR-4294, hsa-miR-664a-3p, hsa-miR-4677-3p, hsa-miR-181a-5p, hsa-miR-433-3p, hsa-miR-4693-5p, hsa-miR-7111-5p, hsa-miR-590-3p, hsa-miR-4455,
hsa-miR-6846-5p, hsa-miR-1296-5p, hsa-miR-490-3p, hsa-miR-2115-5p, hsa-miR-656-3p, hsa-miR-4741, hsa-miR-3606-3p, hsa-miR-6765-3p, hsa-miR-7845-5p, hsa-miR-892c-5p, hsa-miR-4492, hsa-miR-4731-5p, hsa-miR-548aj-5p, hsa-miR-16-5p, hsa-miR-595, hsa-miR-4647, hsa-miR-619-5p, hsa-miR-4316, hsa-miR-6867-5p, hsa-miR-548e-3p, hsa-miR-548at-5p, hsa-miR-1343-3p, hsa-miR-548a-5p, hsa-miR-3691-3p, hsa-miR-6788-5p,
hsa-miR-3127-3p, hsa-miR-4716-5p, hsa-miR-6870-5p, hsa-miR-3157-5p, hsa-miR-1180-3p, hsa-miR-224-5p, hsa-miR-3121-3p, hsa-miR-4496, hsa-miR-668-3p, hsa-miR-92a-3p, hsa-miR-6754-3p, hsa-miR-1277-5p, hsa-miR-193b-5p, hsa-miR-5196-5p, hsa-miR-1236-3p, hsa-miR-101-5p, hsa-miR-6760-3p, hsa-miR-382-5p, hsa-miR-6807-5p, hsa-miR-7107-5p, hsa-miR-4711-3p, hsa-miR-195-5p, hsa-miR-942-5p, hsa-miR-3605-5p, hsa-miR-4772-3p,
hsa-miR-92a-2-5p, hsa-miR-4509, hsa-miR-5695, hsa-miR-519d-3p, hsa-miR-1287-5p, hsa-miR-106b-3p, hsa-miR-6722-5p, hsa-miR-3155a, hsa-miR-497-5p, hsa-miR-425-5p, hsa-miR-3689e, hsa-miR-151a-5p, hsa-miR-182-5p, hsa-miR-29b-1-5p, hsa-miR-1260b, hsa-miR-5010-3p, hsa-miR-6829-3p, hsa-miR-30b-3p, hsa-miR-6869-5p, hsa-miR-3685, hsa-miR-3681-3p, hsa-miR-6818-5p, hsa-miR-485-5p, hsa-miR-3658, hsa-miR-6776-5p,
hsa-miR-6758-5p, hsa-miR-5682, hsa-miR-1234-3p, hsa-miR-665, hsa-miR-4728-3p, hsa-miR-200a-5p, hsa-miR-3163, hsa-miR-4290, hsa-miR-548ap-5p, hsa-miR-6777-3p, hsa-miR-548c-5p, hsa-miR-4699-3p, hsa-miR-4517, hsa-miR-3160-5p, hsa-miR-1285-5p, hsa-miR-582-5p, hsa-miR-548ak, hsa-miR-93-3p, hsa-miR-7106-5p, hsa-miR-5193, hsa-miR-498-5p, hsa-miR-608, hsa-miR-6825-5p, hsa-miR-4658, hsa-miR-4535,
hsa-miR-1827, hsa-miR-6728-5p, hsa-miR-4747-5p, hsa-miR-454-5p, hsa-miR-1252-5p, hsa-miR-517-5p, hsa-miR-1298-5p, hsa-miR-4443, hsa-miR-142-3p, hsa-miR-4789-3p, hsa-miR-6736-3p, hsa-miR-197-3p, hsa-miR-548t-5p, hsa-miR-424-5p, hsa-miR-3622b-5p, hsa-miR-6856-5p, hsa-miR-623, hsa-miR-660-3p, hsa-miR-301a-3p, hsa-miR-4286, hsa-miR-4767, hsa-miR-4495, hsa-miR-651-3p, hsa-miR-3186-5p, hsa-miR-30a-5p,
hsa-miR-6795-5p, hsa-miR-6779-5p, hsa-miR-3689b-5p, hsa-miR-4798-3p, hsa-miR-1273h-5p, hsa-miR-4433a-3p, hsa-miR-7-5p, hsa-miR-328-5p, hsa-miR-6838-5p, hsa-miR-6875-3p, hsa-miR-3690, hsa-miR-504-5p, hsa-miR-302a-5p, hsa-miR-6757-3p, hsa-miR-1587, hsa-miR-3175, hsa-miR-3180-5p, hsa-miR-122-5p, hsa-miR-6793-3p, hsa-miR-4768-3p, hsa-miR-6888-5p, hsa-miR-3145-3p, hsa-miR-196b-3p, hsa-miR-6515-3p, hsa-miR-98-5p,
hsa-miR-6805-5p, hsa-miR-4298, hsa-miR-545-5p, hsa-miR-6755-3p, hsa-miR-6165, hsa-miR-296-3p, hsa-miR-508-5p, hsa-miR-6806-5p, hsa-miR-5001-5p, hsa-miR-338-3p, hsa-miR-548as-5p, hsa-miR-502-3p, hsa-miR-4328, hsa-miR-5011-5p, hsa-miR-6769a-3p, hsa-miR-4726-3p, hsa-miR-34a-5p, hsa-miR-550b-2-5p, hsa-miR-499b-5p, hsa-miR-4505, hsa-miR-1302, hsa-miR-6074, hsa-miR-495-3p, hsa-miR-6756-5p, hsa-miR-4252,
hsa-miR-1285-3p, hsa-miR-4653-3p, hsa-miR-548ar-3p, hsa-miR-6737-3p, hsa-miR-6840-3p, hsa-miR-6842-5p, hsa-miR-519b-3p, hsa-miR-378a-5p, hsa-miR-892a, hsa-miR-1468-3p, hsa-miR-8081, hsa-miR-3155b, hsa-miR-2113, hsa-miR-7112-5p, hsa-miR-500a-3p, hsa-miR-30c-1-3p, hsa-miR-19a-3p, hsa-miR-548x-5p, hsa-miR-148b-3p, hsa-miR-200b-5p, hsa-miR-6758-3p, hsa-miR-519c-3p, hsa-miR-188-3p, hsa-miR-7114-5p, hsa-miR-7160-5p,
hsa-miR-106a-5p, hsa-miR-3133, hsa-miR-22-5p, hsa-miR-510-3p, hsa-miR-5692c, hsa-miR-5692b, hsa-miR-711, hsa-miR-640, hsa-miR-4701-5p, hsa-miR-6799-5p, hsa-miR-320b, hsa-miR-582-3p, hsa-miR-6787-3p, hsa-miR-215-3p, hsa-miR-4675, hsa-miR-3925-3p, hsa-miR-1237-5p, hsa-miR-6848-3p, hsa-miR-6832-3p, hsa-miR-877-3p, hsa-miR-4733-5p, hsa-miR-148a-3p, hsa-miR-3187-5p, hsa-miR-4722-5p, hsa-miR-320a-3p,
hsa-miR-4472, hsa-miR-30e-3p, hsa-miR-5690, hsa-miR-26b-5p, hsa-miR-637, hsa-miR-4735-5p, hsa-miR-548az-5p, hsa-miR-370-5p, hsa-miR-455-3p, hsa-miR-6873-3p, hsa-miR-6516-5p, hsa-miR-4323, hsa-miR-1180-5p, hsa-miR-4765, hsa-miR-3187-3p, hsa-miR-3929, hsa-miR-574-5p, hsa-miR-1296-3p, hsa-miR-1225-3p, hsa-miR-6812-3p, hsa-miR-548a-3p, hsa-miR-450a-1-3p, hsa-miR-6876-5p, hsa-miR-4677-5p, hsa-miR-6738-3p,
hsa-miR-1264, hsa-miR-4254, hsa-miR-339-5p, hsa-miR-6131, hsa-miR-940, hsa-miR-4649-3p, hsa-miR-548b-5p, hsa-miR-526b-3p, hsa-miR-6728-3p, hsa-miR-4652-3p, hsa-miR-4486, hsa-miR-6871-3p, hsa-miR-8058, hsa-miR-2467-5p, hsa-miR-410-3p, hsa-miR-4430, hsa-miR-6860, hsa-miR-4656, hsa-miR-6083, hsa-miR-6889-5p, hsa-let-7b-5p, hsa-miR-148a-5p, hsa-miR-151b, hsa-miR-4282, hsa-miR-4797-5p,
hsa-miR-6780a-3p, hsa-miR-1825, hsa-miR-513a-3p, hsa-miR-375-3p, hsa-miR-103a-2-5p, hsa-miR-15b-5p, hsa-miR-3924, hsa-miR-99a-5p, hsa-let-7a-5p, hsa-miR-3689c, hsa-miR-5688, hsa-miR-3666, hsa-miR-125b-1-3p, hsa-miR-4749-3p, hsa-miR-1238-5p, hsa-miR-548w, hsa-miR-466, hsa-miR-519e-5p, hsa-miR-2116-5p, hsa-miR-6134, hsa-miR-5006-3p, hsa-miR-23b-3p, hsa-miR-196b-5p, hsa-miR-6804-3p, hsa-miR-513c-3p,
hsa-miR-223-3p, hsa-miR-3944-5p, hsa-miR-6780a-5p, hsa-miR-548m, hsa-miR-324-5p, hsa-miR-650, hsa-miR-99b-3p, hsa-miR-6870-3p, hsa-miR-548ar-5p, hsa-miR-25-5p, hsa-miR-4723-3p, hsa-miR-4691-3p, hsa-miR-376a-2-5p, hsa-miR-505-3p, hsa-miR-6893-5p, hsa-miR-6861-5p, hsa-miR-384, hsa-miR-542-3p, hsa-miR-27a-3p, hsa-miR-103a-3p, hsa-miR-4727-5p, hsa-miR-218-5p, hsa-miR-6864-3p, hsa-miR-6782-5p, hsa-miR-5007-5p,
hsa-miR-5088-3p, hsa-miR-1911-3p, hsa-miR-4743-3p, hsa-miR-887-5p, hsa-miR-765, hsa-miR-6753-5p, hsa-miR-6792-5p, hsa-miR-32-5p, hsa-miR-6868-5p, hsa-miR-936, hsa-miR-3943, hsa-miR-1249-5p, hsa-miR-6888-3p, hsa-miR-4525, hsa-miR-363-3p, hsa-miR-6880-5p, hsa-miR-3180-3p, hsa-miR-548ad-5p, hsa-miR-193b-3p, hsa-miR-3122, hsa-miR-4318, hsa-miR-340-5p, hsa-miR-6790-3p, hsa-miR-30b-5p, hsa-miR-7977,
hsa-miR-1303, hsa-miR-206, hsa-miR-3148, hsa-miR-6785-5p, hsa-miR-30c-2-3p, hsa-miR-20a-5p, hsa-miR-500a-5p, hsa-miR-4311, hsa-miR-4478, hsa-miR-4477b, hsa-miR-5698, hsa-miR-204-5p, hsa-miR-625-5p, hsa-miR-664b-3p, hsa-miR-8070, hsa-miR-3689d, hsa-miR-6500-3p, hsa-miR-6069, hsa-miR-4523, hsa-miR-7-2-3p, hsa-miR-186-5p, hsa-miR-323a-3p, hsa-miR-6738-5p, hsa-miR-483-5p, hsa-miR-3620-5p,
hsa-miR-4503, hsa-miR-6790-5p, hsa-miR-4701-3p, hsa-miR-4738-3p, hsa-miR-4325, hsa-miR-3183, hsa-miR-548f-3p, hsa-miR-1301-3p, hsa-miR-147a, hsa-miR-221-5p, hsa-miR-4485-3p, hsa-miR-6884-5p, hsa-miR-4534, hsa-miR-6797-5p, hsa-miR-452-3p, hsa-miR-21-5p, hsa-let-7g-3p, hsa-miR-454-3p, hsa-miR-5584-5p, hsa-miR-4662b, hsa-miR-744-5p, hsa-miR-548y, hsa-miR-26a-5p, hsa-miR-4293, hsa-miR-155-5p,
hsa-miR-8077, hsa-miR-3186-3p, hsa-miR-7855-5p, hsa-miR-3135a, hsa-miR-3663-3p, hsa-miR-212-3p, hsa-miR-1233-5p, hsa-miR-3156-3p, hsa-miR-548aq-5p, hsa-miR-5683, hsa-miR-5582-3p, hsa-miR-6887-5p, hsa-miR-6894-5p, hsa-miR-8073, hsa-miR-5696, hsa-miR-7114-3p, hsa-miR-6773-3p, hsa-miR-6734-5p, hsa-miR-377-3p, hsa-miR-136-3p, hsa-miR-548f-5p, hsa-let-7e-5p, hsa-miR-7110-5p, hsa-miR-663a, hsa-miR-548az-3p,
hsa-miR-4465, hsa-miR-6794-3p, hsa-miR-3117-5p, hsa-miR-548g-5p, hsa-miR-4295, hsa-miR-423-5p, hsa-miR-3689f, hsa-miR-4714-3p, hsa-miR-4787-5p, hsa-miR-4668-5p, hsa-miR-559, hsa-miR-569, hsa-miR-622, hsa-miR-92b-3p, hsa-miR-769-3p, hsa-miR-129-1-3p, hsa-miR-506-5p, hsa-miR-4466, hsa-miR-548c-3p, hsa-miR-636, hsa-miR-645, hsa-miR-520g-3p, hsa-miR-323a-5p, hsa-miR-6736-5p, hsa-miR-6808-5p,
hsa-miR-7-1-3p, hsa-let-7c-3p, hsa-miR-4279, hsa-miR-629-3p, hsa-miR-4433b-5p, hsa-miR-450b-3p, hsa-miR-766-3p, hsa-miR-1229-3p, hsa-miR-411-5p, hsa-miR-6883-5p, hsa-miR-4314, hsa-miR-515-5p, hsa-miR-3609, hsa-miR-6748-5p, hsa-miR-18a-3p, hsa-miR-27b-3p, hsa-miR-1914-3p, hsa-miR-4719, hsa-miR-152-3p, hsa-miR-4662a-3p, hsa-miR-367-3p, hsa-miR-128-3p, hsa-miR-4671-3p, hsa-miR-525-5p, hsa-miR-6830-3p,
hsa-miR-4710, hsa-miR-612, hsa-miR-4704-3p, hsa-miR-5194, hsa-miR-4429, hsa-miR-2467-3p, hsa-miR-4428, hsa-miR-6769b-3p, hsa-miR-32-3p, hsa-miR-548bb-5p, hsa-miR-4447, hsa-miR-1244, hsa-miR-4679, hsa-miR-3689b-3p, hsa-miR-4635, hsa-miR-6734-3p, hsa-let-7a-2-3p, hsa-miR-548j-5p, hsa-miR-5010-5p, hsa-miR-7109-5p, hsa-miR-412-3p, hsa-miR-548ay-5p, hsa-miR-200a-3p, hsa-miR-6843-3p, hsa-miR-342-3p,
hsa-miR-6777-5p, hsa-miR-374b-5p, hsa-miR-4468, hsa-miR-3941, hsa-miR-8082, hsa-miR-6891-3p, hsa-miR-3928-3p, hsa-miR-205-5p, hsa-miR-6787-5p, hsa-miR-873-5p, hsa-miR-3667-3p, hsa-miR-4695-5p, hsa-miR-23a-3p, hsa-miR-7856-5p, hsa-miR-483-3p, hsa-miR-4255, hsa-miR-4643, hsa-miR-3680-5p, hsa-miR-4697-5p, hsa-miR-544b, hsa-miR-6821-3p, hsa-miR-4776-5p, hsa-miR-211-5p, hsa-miR-378g, hsa-miR-1260a,
hsa-miR-3916, hsa-miR-5009-5p, hsa-miR-548ao-5p, hsa-miR-6764-5p, hsa-miR-548d-5p, hsa-miR-4722-3p, hsa-miR-548o-5p, hsa-miR-4524a-3p, hsa-miR-124-3p, hsa-miR-3973, hsa-miR-4687-5p, hsa-miR-6721-5p, hsa-miR-4779, hsa-miR-30a-3p, hsa-miR-4481, hsa-miR-8485, hsa-miR-1275, hsa-miR-381-3p, hsa-miR-6783-3p, hsa-miR-4745-5p, hsa-miR-3149, hsa-miR-3936, hsa-miR-340-3p, hsa-miR-4494, hsa-miR-409-3p,
hsa-miR-337-5p, hsa-miR-4475, hsa-miR-6809-3p, hsa-miR-6072, hsa-miR-7110-3p, hsa-miR-1470, hsa-miR-4758-5p, hsa-miR-6741-5p, hsa-miR-374a-5p, hsa-miR-1972, hsa-miR-501-3p, hsa-miR-19b-3p, hsa-miR-5571-5p, hsa-miR-7847-3p, hsa-miR-331-3p, hsa-miR-6513-3p, hsa-miR-548ax, hsa-miR-192-5p, hsa-miR-1251-5p, hsa-miR-944, hsa-miR-222-3p, hsa-miR-526b-5p, hsa-miR-511-5p, hsa-miR-3156-5p, hsa-miR-513a-5p,
hsa-miR-6779-3p, hsa-miR-4723-5p, hsa-miR-99a-3p, hsa-miR-1265, hsa-miR-4651, hsa-miR-8055, hsa-miR-5001-3p, hsa-miR-211-3p, hsa-miR-548ah-5p, hsa-miR-939-3p, hsa-miR-23a-5p, hsa-miR-4488, hsa-miR-649, hsa-miR-4698, hsa-miR-6752-5p, hsa-miR-6879-3p, hsa-miR-335-5p, hsa-miR-3135b, hsa-miR-17-5p, hsa-miR-552-3p, hsa-miR-548h-5p, hsa-miR-6778-5p, hsa-miR-3689a-5p, hsa-miR-2392, hsa-miR-6756-3p,
hsa-miR-4446-5p, hsa-miR-648, hsa-miR-767-5p, hsa-miR-3662, hsa-miR-935, hsa-miR-503-3p, hsa-miR-6499-3p, hsa-miR-1262, hsa-miR-1304-3p, hsa-miR-129-5p, hsa-miR-1-3p, hsa-miR-548n, hsa-miR-4703-3p, hsa-miR-30c-5p, hsa-miR-5589-5p, hsa-miR-570-3p, hsa-miR-5680, hsa-miR-6829-5p, hsa-miR-6889-3p, hsa-miR-627-3p, hsa-miR-5008-3p, hsa-miR-324-3p, hsa-miR-7113-5p, hsa-miR-1179, hsa-miR-205-3p,
hsa-miR-7157-3p, hsa-miR-222-5p, hsa-miR-762, hsa-miR-548au-5p, hsa-miR-576-5p, hsa-miR-3663-5p, hsa-miR-3180, hsa-miR-6845-3p, hsa-miR-374c-3p, hsa-miR-6771-3p, hsa-miR-1976, hsa-miR-615-3p, hsa-miR-4778-3p, hsa-miR-6513-5p, hsa-miR-4775, hsa-miR-4755-5p, hsa-miR-4266, hsa-miR-603, hsa-miR-33a-3p, hsa-miR-23b-5p, hsa-miR-107, hsa-miR-6850-3p, hsa-miR-1236-5p, hsa-miR-6827-3p, hsa-miR-6872-3p,
hsa-miR-548ae-5p, hsa-miR-4755-3p, hsa-miR-6776-3p, hsa-miR-6890-3p, hsa-miR-6834-3p, hsa-miR-876-3p, hsa-miR-6727-3p, hsa-miR-4768-5p, hsa-miR-6848-5p, hsa-miR-6766-5p, hsa-miR-6791-3p, hsa-miR-504-3p, hsa-miR-190a-3p, hsa-miR-501-5p, hsa-miR-3129-5p, hsa-miR-146a-5p, hsa-miR-3612, hsa-miR-6851-5p, hsa-miR-6816-5p, hsa-miR-135a-5p, hsa-miR-676-5p, hsa-miR-3652, hsa-miR-6505-5p, hsa-miR-210-3p, hsa-miR-3184-5p,
hsa-miR-592, hsa-miR-484, hsa-miR-140-3p, hsa-miR-5589-3p, hsa-miR-5585-5p, hsa-miR-675-5p, hsa-miR-519a-3p, hsa-miR-760, hsa-miR-488-3p, hsa-miR-129-2-3p, hsa-miR-578, hsa-miR-6778-3p, hsa-miR-1295b-3p, hsa-miR-6844, hsa-miR-25-3p, hsa-miR-3622a-3p, hsa-miR-106b-5p, hsa-miR-7703, hsa-miR-125a-3p, hsa-miR-6833-3p, hsa-miR-2053, hsa-miR-493-5p, hsa-miR-668-5p, hsa-miR-548p, hsa-miR-585-5p,
hsa-miR-101-3p, hsa-miR-6892-3p, hsa-miR-221-3p, hsa-miR-548i, hsa-miR-519d-5p, hsa-miR-3937, hsa-miR-5787, hsa-miR-6816-3p, hsa-miR-4781-3p, hsa-miR-766-5p, hsa-miR-4639-3p, hsa-miR-186-3p, hsa-miR-130b-3p, hsa-miR-1297, hsa-miR-5189-5p, hsa-miR-661, hsa-miR-6867-3p, hsa-miR-4284, hsa-miR-494-3p, hsa-miR-301b-3p, hsa-miR-6859-5p, hsa-miR-1227-3p, hsa-miR-5197-5p, hsa-miR-216a-3p, hsa-miR-6856-3p,
hsa-miR-132-3p, hsa-miR-3125, hsa-miR-4301, hsa-miR-544a, hsa-miR-548ab, hsa-miR-203a-3p, hsa-miR-1250-3p, hsa-miR-4476, hsa-miR-493-3p, hsa-miR-651-5p, hsa-miR-6507-5p, hsa-miR-4724-5p, hsa-miR-361-5p, hsa-miR-520a-5p, hsa-miR-3689a-3p

microRNA set: tubulin binding (GO:0015631)
